GO term: positive regulation of meiotic cell cycle
Species: Arabidopsis thaliana
Database: Gene Ontology annotations
Description: Any process that activates or increases the frequency, rate or extent of progression through the meiotic cell cycle.
Identifier: GO:0051446
Synonyms: positive regulation of meiotic cell cycle progression; positive regulation of progression through meiotic cell cycle; up regulation of progression through meiotic cell cycle; up-regulation of progression through meiotic cell cycle; upregulation of progression through meiotic cell cycle
Parent terms: is a positive regulation of cell cycle; is a regulation of meiotic cell cycle; is a positive regulation of reproductive process
Regulates: positively regulates meiotic cell cycle
Child terms with annotated genes: positive regulation of meiotic nuclear division (5)
Aspect: biological process
Evidence codes: IDA direct assay; IMP mutant phenotype

Genes annotated directly (2):
- E2F1 (E2F transcription factor 1): acts upstream of or within, IMP PMID:16055635
- E2F3 (E2F transcription factor 3): involved in, IDA PMID:11862494

Further genes annotated to more specific terms (5):
- ML5 (MEI2-like protein 5)
- ML4 (MEI2-like 4)
- ML2 (MEI2-like 2)
- AT1G12790 (DNA ligase-like protein)
- ML3 (miscRNA)
